Disease: diffuse large B-cell lymphoma
Species: Saccharomyces cerevisiae S288C
Database: Alliance of Genome Resources disease annotations
Description: A large B-cell lymphoma that is consisting of medium-sized to large B cells with a diffuse growth pattern.
Identifier: DOID:0050745
Synonyms: diffuse histiocytic lymphoma; diffuse histiocytic lymphomas; diffuse large cell lymphoma; diffuse large-cell lymphomas; diffuse large lymphoid lymphoma; DLBCL
Parent terms: is a large B-cell lymphoma
Evidence codes: IEA electronic annotation

Associated genes (3):
- GTT2 (glutathione transferase GTT2): implicated via orthology, IEA based on GSTT1 (Hsa)
- MET12 (methylenetetrahydrofolate reductase (NAD(P)H) MET12): implicated via orthology, IEA based on MTHFR (Hsa)
- MET13 (methylenetetrahydrofolate reductase (NAD(P)H) MET13): implicated via orthology, IEA based on MTHFR (Hsa)
